Organism: Homo sapiens
Source: miEAA, NPInter mature

microRNAs (8):
- hsa-miR-361-3p
- hsa-miR-21-3p
- hsa-miR-18a-3p
- hsa-miR-142-3p
- hsa-miR-590-3p
- hsa-miR-543
- hsa-miR-5590-3p
- hsa-miR-4735-5p

microRNA set: RP11-424G14.1
